# PMC7830359 F1

Organism: Homo sapiens
Source: Enrichr library PFOCR Pathways 2023
Set type: genes read from a pathway figure of a published paper
Resource: https://pfocr.wikipathways.org/

Genes (13):
GNLY IFITM3 MT-CYB MT-ND4L MAP2 MT-ND2 EPSTI1 HLA-C MAP2K1 KLRD1 OASL HK2 MT-ATP6

Study: PMC7830359
